Organism: Mus musculus
Source: Gene Ontology annotations
Aspect: biological process
Evidence codes: IBA biological aspect of ancestor; IDA direct assay; ISO sequence orthology; ISS sequence or structural similarity

Genes annotated directly (2):
- Cyp4f18 (cytochrome P450, family 4, subfamily f, polypeptide 18): involved in, IDA PMID:16380383
- Ptgr1 (prostaglandin reductase 1): involved in, ISS; IBA; ISO

Further genes annotated to more specific terms (11):
- Cyp4f14 (cytochrome P450, family 4, subfamily f, polypeptide 14)
- Cyp4a14 (cytochrome P450, family 4, subfamily a, polypeptide 14)
- Cyp4a31 (cytochrome P450, family 4, subfamily a, polypeptide 31)
- Cyp4a30b (cytochrome P450, family 4, subfamily a, polypeptide 30b)
- Cyp4f15 (cytochrome P450, family 4, subfamily f, polypeptide 15)
- Cyp4a10 (cytochrome P450, family 4, subfamily a, polypeptide 10)
- Cyp4a29 (cytochrome P450, family 4, subfamily a, polypeptide 29)
- Cyp4a32 (cytochrome P450, family 4, subfamily a, polypeptide 32)
- Cyp4a12b (cytochrome P450, family 4, subfamily a, polypeptide 12B)
- Cyp4f40 (cytochrome P450, family 4, subfamily f, polypeptide 40)
- Cyp4a12a (cytochrome P450, family 4, subfamily a, polypeptide 12a)

GO term: leukotriene B4 metabolic process
The chemical reactions and pathways involving leukotriene B4, a leukotriene composed of (6Z,8E,10E,14Z)-eicosatetraenoic acid having (5S)- and (12R)-hydroxy substituents.
Identifier: GO:0036102
Synonyms: LTB4 metabolism
Parent terms: is a long-chain fatty acid metabolic process; is a leukotriene metabolic process; is a fatty acid derivative metabolic process
Child terms with annotated genes: leukotriene B4 catabolic process (12)
